Organism: Homo sapiens
Source: Enrichr library Achilles fitness
Set type: genes whose shRNA knockdown changes the fitness of a cancer cell line more than in other lines
Resource: http://www.broadinstitute.org/achilles

Fitness increased (58):
- HNMT (histamine N-methyltransferase)
- PECR (peroxisomal trans-2-enoyl-CoA reductase)
- RAB10 (RAB10, member RAS oncogene family)
- KAT6A (lysine acetyltransferase 6A)
- FGD5 (FYVE, RhoGEF and PH domain containing 5)
- ADORA1 (adenosine A1 receptor)
- AMD1 (adenosylmethionine decarboxylase 1)
- EXOC2 (exocyst complex component 2)
- CLCA2 (chloride channel accessory 2)
- GABRA3 (gamma-aminobutyric acid type A receptor subunit alpha3)
- PAFAH1B1 (platelet activating factor acetylhydrolase 1b regulatory subunit 1)
- USP40 (ubiquitin specific peptidase 40)
- ITGA4 (integrin subunit alpha 4)
- MED19 (mediator complex subunit 19)
- PCDHB9 (protocadherin beta 9)
- COX8A (cytochrome c oxidase subunit 8A)
- RACGAP1 (Rac GTPase activating protein 1)
- CNGB3 (cyclic nucleotide gated channel subunit beta 3)
- POLE (DNA polymerase epsilon, catalytic subunit)
- HPR (haptoglobin-related protein)
- IL1R1 (interleukin 1 receptor type 1)
- FOXK2 (forkhead box K2)
- EIF4A1 (eukaryotic translation initiation factor 4A1)
- GPR75 (G protein-coupled receptor 75)
- RPS25 (ribosomal protein S25)
- ABLIM3 (actin binding LIM protein family member 3)
- PMM1 (phosphomannomutase 1)
- IL1B (interleukin 1 beta)
- SYT9 (synaptotagmin 9)
- TIMM50 (translocase of inner mitochondrial membrane 50)
- ALG12 (ALG12 alpha-1,6-mannosyltransferase)
- FETUB (fetuin B)
- MLLT1 (MLLT1 super elongation complex subunit)
- DLX3 (distal-less homeobox 3)
- PLCD3 (phospholipase C delta 3)
- CYP2A6 (cytochrome P450 family 2 subfamily A member 6)
- ME2 (malic enzyme 2)
- EP300 (EP300 lysine acetyltransferase)
- PSMC3 (proteasome 26S subunit, ATPase 3)
- MNT (MAX network transcriptional repressor)
- PNPT1 (polyribonucleotide nucleotidyltransferase 1)
- PFAS (phosphoribosylformylglycinamidine synthase)
- CKAP5 (cytoskeleton associated protein 5)
- CHD1 (chromodomain helicase DNA binding protein 1)
- CXCR3 (C-X-C motif chemokine receptor 3)
- PI4KAP1 (phosphatidylinositol 4-kinase alpha pseudogene 1)
- PRPF38B (pre-mRNA processing factor 38B)
- LOC390705 (protein phosphatase 2 regulatory subunit B''beta pseudogene)
- SLC37A2 (solute carrier family 37 member 2)
- GPR19 (G protein-coupled receptor 19)
- MLC1 (modulator of VRAC current 1)
- EPHA6 (EPH receptor A6)
- FAM120A (family with sequence similarity 120 member A)
- ETV7 (ETS variant transcription factor 7)
- SLC17A2 (solute carrier family 17 member 2)
- TGIF1 (TGFB induced factor homeobox 1)
- SENP3-EIF4A1 (SENP3-EIF4A1 readthrough (NMD candidate))
- AZIN1 (antizyme inhibitor 1)

Fitness decreased (137):
- NUP54 (nucleoporin 54)
- SPR (sepiapterin reductase)
- INHBA (inhibin subunit beta A)
- ATXN7 (ataxin 7)
- RSPH1 (radial spoke head component 1)
- IL4 (interleukin 4)
- SLC5A3 (solute carrier family 5 member 3)
- ANTXR2 (ANTXR cell adhesion molecule 2)
- NELL2 (neural EGFL like 2)
- TLR6 (toll like receptor 6)
- C5 (complement C5)
- FBXO21 (F-box protein 21)
- GCM1 (GCM transcription factor 1)
- ECHS1 (enoyl-CoA hydratase, short chain 1)
- POMC (proopiomelanocortin)
- LYVE1 (lymphatic vessel endothelial hyaluronan receptor 1)
- KMT2C (lysine methyltransferase 2C)
- RAB17 (RAB17, member RAS oncogene family)
- DRD2 (dopamine receptor D2)
- LPAR3 (lysophosphatidic acid receptor 3)
- DEPP1 (DEPP autophagy regulator 1)
- TRIM49 (tripartite motif containing 49)
- RNF19B (ring finger protein 19B)
- PDE6B (phosphodiesterase 6B)
- APOA5 (apolipoprotein A5)
- AKAP10 (A-kinase anchoring protein 10)
- TOX2 (TOX high mobility group box family member 2)
- WFDC10B (WAP four-disulfide core domain 10B)
- ARFGAP3 (ARF GTPase activating protein 3)
- ST3GAL1 (ST3 beta-galactoside alpha-2,3-sialyltransferase 1)
- CLTA (clathrin light chain A)
- BIRC8 (baculoviral IAP repeat containing 8)
- MUC7 (mucin 7, secreted)
- UVRAG (UV radiation resistance associated)
- ARF5 (ARF GTPase 5)
- PCDH15 (protocadherin related 15)
- SLC4A8 (solute carrier family 4 member 8)
- CTPS2 (CTP synthase 2)
- STARD8 (StAR related lipid transfer domain containing 8)
- TCF20 (transcription factor 20)
- BARHL1 (BarH like homeobox 1)
- OR1N2 (olfactory receptor family 1 subfamily N member 2)
- MED30 (mediator complex subunit 30)
- PSMB6 (proteasome 20S subunit beta 6)
- SCN2A (sodium voltage-gated channel alpha subunit 2)
- FOXL2 (forkhead box L2)
- MS4A8 (membrane spanning 4-domains A8)
- MAP4K2 (mitogen-activated protein kinase kinase kinase kinase 2)
- RASL10B (RAS like family 10 member B)
- BCAS2 (BCAS2 pre-mRNA processing factor)
- IRF2BPL (interferon regulatory factor 2 binding protein like)
- NCBP2 (nuclear cap binding protein subunit 2)
- MYL7 (myosin light chain 7)
- CBX7 (chromobox 7)
- BST2 (bone marrow stromal cell antigen 2)
- MXRA5 (matrix remodeling associated 5)
- SACS (sacsin molecular chaperone)
- RAB15 (RAB15, member RAS oncogene family)
- IL2RA (interleukin 2 receptor subunit alpha)
- ZNF234 (zinc finger protein 234)
- PTENP1 (phosphatase and tensin homolog pseudogene 1)
- BATF (basic leucine zipper ATF-like transcription factor)
- RYR2 (ryanodine receptor 2)
- APBB3 (amyloid beta precursor protein binding family B member 3)
- CYP3A7 (cytochrome P450 family 3 subfamily A member 7)
- CACNA2D4 (calcium voltage-gated channel auxiliary subunit alpha2delta 4)
- GPR151 (G protein-coupled receptor 151)
- PIK3CB (phosphatidylinositol-4,5-bisphosphate 3-kinase catalytic subunit beta)
- CDO1 (cysteine dioxygenase type 1)
- PRKAR2A (protein kinase cAMP-dependent type II regulatory subunit alpha)
- PPP2R2D (protein phosphatase 2 regulatory subunit Bdelta)
- SLITRK4 (SLIT and NTRK like family member 4)
- CYP51A1 (cytochrome P450 family 51 subfamily A member 1)
- GSTP1 (glutathione S-transferase pi 1)
- IGFBP6 (insulin like growth factor binding protein 6)
- DNAH5 (dynein axonemal heavy chain 5)
- DHX8 (DEAH-box helicase 8)
- HAS1 (hyaluronan synthase 1)
- SEC23B (SEC23 homolog B, COPII component)
- KIR2DS4 (killer cell immunoglobulin like receptor, two Ig domains and short cytoplasmic tail 4 (gene/pseudogene))
- OR51F2 (olfactory receptor family 51 subfamily F member 2)
- CETN3 (centrin 3)
- SATL1 (spermidine/spermine N1-acetyl transferase like 1)
- ATP6V0E1 (ATPase H+ transporting V0 subunit e1)
- LGR6 (leucine rich repeat containing G protein-coupled receptor 6)
- RAB33A (RAB33A, member RAS oncogene family)
- MFHAS1 (multifunctional ROCO family signaling regulator 1)
- INSM2 (INSM transcriptional repressor 2)
- F3 (coagulation factor III, tissue factor)
- PDK2 (pyruvate dehydrogenase kinase 2)
- ABCB7 (ATP binding cassette subfamily B member 7)
- ARPIN-AP3S2 (ARPIN-AP3S2 readthrough)
- NES (nestin)
- ABCB11 (ATP binding cassette subfamily B member 11)
- VSX2 (visual system homeobox 2)
- ZNF672 (zinc finger protein 672)
- ANXA4 (annexin A4)
- SLC37A1 (solute carrier family 37 member 1)
- CPA6 (carboxypeptidase A6)
- NAPG (NSF attachment protein gamma)
- ZNF211 (zinc finger protein 211)
- CTNNBL1 (catenin beta like 1)
- TCN2 (transcobalamin 2)
- FRMPD2B (FERM and PDZ domain containing 2B (pseudogene))
- EBAG9 (estrogen receptor binding site associated antigen 9)
- SLC6A16 (solute carrier family 6 member 16)
- TBC1D9B (TBC1 domain family member 9B)
- ACSL3 (acyl-CoA synthetase long chain family member 3)
- DNAJC7 (DnaJ heat shock protein family (Hsp40) member C7)
- ATP12A (ATPase H+/K+ transporting non-gastric alpha2 subunit)
- MLKL (mixed lineage kinase domain like pseudokinase)
- CD99 (CD99 molecule (Xg blood group))
- NSD2 (nuclear receptor binding SET domain protein 2)
- GPR143 (G protein-coupled receptor 143)
- CYP3A7-CYP3A51P (CYP3A7-CYP3A51P readthrough)
- NDC1 (NDC1 transmembrane nucleoporin)
- USP34 (ubiquitin specific peptidase 34)
- KCNA6 (potassium voltage-gated channel subfamily A member 6)
- PLA2R1 (phospholipase A2 receptor 1)
- SGPL1 (sphingosine-1-phosphate lyase 1)
- SPTAN1 (spectrin alpha, non-erythrocytic 1)
- ADH1A (alcohol dehydrogenase 1A (class I), alpha polypeptide)
- DHPS (deoxyhypusine synthase)
- NME3 (NME/NM23 nucleoside diphosphate kinase 3)
- SLC17A7 (solute carrier family 17 member 7)
- WDR90 (WD repeat domain 90)
- ARHGEF1 (Rho guanine nucleotide exchange factor 1)
- ARF4 (ARF GTPase 4)
- PTGFR (prostaglandin F receptor)
- RHOJ (ras homolog family member J)
- UBE3A (ubiquitin protein ligase E3A)
- RNASE6 (ribonuclease A family member 6)
- STRN4 (striatin 4)
- HTR2B (5-hydroxytryptamine receptor 2B)
- MT1F (metallothionein 1F)
- TXNDC17 (thioredoxin domain containing 17)
- PPP3CA (protein phosphatase 3 catalytic subunit alpha)

Gene list: A673-bone
